Organism: Homo sapiens
Source: miEAA, TAM Function precursor

microRNAs (25):
- hsa-mir-29b-2
- hsa-mir-29a
- hsa-mir-29b-1
- hsa-mir-199b
- hsa-mir-34b
- hsa-mir-34c
- hsa-mir-4773-2
- hsa-mir-30c-2
- hsa-mir-34a
- hsa-mir-125b-2
- hsa-mir-100
- hsa-mir-145
- hsa-mir-27a
- hsa-mir-429
- hsa-mir-4708
- hsa-mir-125b-1
- hsa-mir-628
- hsa-mir-449a
- hsa-mir-4448
- hsa-mir-15b
- hsa-mir-188
- hsa-mir-590
- hsa-mir-433
- hsa-mir-204
- hsa-mir-4773-1

microRNA set: Osteoblast Differentiation
